Organism: Homo sapiens
Source: DoRothEA, low-confidence levels D and E
Confidence scale: A (highest, curated) to E (lowest, predicted from motifs or co-expression)

Confidence E, positive mode of regulation (488):
AEBP1, PFKFB4, ABHD13, ERRFI1, RABAC1, RXFP1, WNT5A, TXLNG, SLC52A3, CGB7, MYO1D, GALNT2, ARHGEF15, CABIN1, SPEM2, BCORL1, AK3, SNCA, ATXN7, INPP5F, DRC5, HOXB9, TMBIM1, APCDD1, RSPO1,
PNMA8B, THOC7, OLFML1, PPP1R16A, KEAP1, LCN15, CUL2, GSN, SYNDIG1L, LTBP2, CXXC5, TXNDC5, PLXDC1, OXER1, GNPTG, C1QBP, SEPTIN4, STX1B, RASL12, SALL4, EPHA3, CPEB1, BEGAIN, RNF31, CLSTN3,
WDR87, MYL6, SOX10, PDIA2, LIPH, CHAF1B, TNFAIP3, PSKH1, C6, KCTD17, PRR5, DCLK1, SEC11C, SMAD6, CKMT1B, CCDC3, SF3A3, SEZ6L, ELOVL5, LAMC3, GOLM1, PDK2, CEP57, COL4A2, HCK,
MOV10L1, EMID1, WDR93, MSI2, OLFM1, NTRK2, DNAAF9, TDRP, CFD, UTP4, SULT4A1, TBC1D1, FBXO31, TBCK, MRPL21, BLCAP, FBH1, CUL7, ATP2A1, HMGA1, SLC35E1, ZSCAN31, COLEC11, C8orf33, ACAP3,
RHOBTB1, GAL, IRX1, PFKL, DRD2, MOGAT3, HAAO, H6PD, OSCAR, SP5, THAP1, CMC2, CDC25A, PHLDB1, IL17D, PSRC1, FBRSL1, TOP3A, KLC2, NRG1, SRRM3, LAMP5, ULBP3, INKA2, HES6,
BBC3, SRGAP2, MED30, SRCIN1, LYRM4, MTX1, COQ8B, IFNAR2, ANK3, MAP3K11, NUMBL, CISD1, SORCS3, MMP15, NAB1, ACSF2, SMOC1, TCF3, ELAPOR2, SSPN, GRIN2D, NOP14, PITPNM3, PTPN5, EGR3,
PLA2G1B, SIGIRR, MATN2, CERCAM, CFAP99, ACSL5, GSTP1, MICALL1, KCNQ1, RTN4R, CDK5RAP2, NCOA5, EXOC6, GGTLC2, CHRDL2, GLI2, SLC47A1, CNTROB, LANCL3, SNX18, SLC12A9, TGFB1, IGF2R, LINGO1, CCDC88B,
PRKAA2, COL7A1, MZT2A, LTBP4, ADAM15, IL32, PICALM, PTPRF, DUSP8, HELT, XG, ACACA, CTH, GATA2, CBX7, ADAMTS2, RENBP, GNAI2, MYRIP, MEGF6, PODXL2, GNAL, VAV3, E2F8, FOXN2,
SP1, LYRM2, ANKRD16, EMP3, SLC4A1, SCARA5, ABI3BP, MARCHF5, PPP2R2B, P3H1, RAB27A, PODNL1, HNRNPUL1, GABRD, ZNF410, LYPD6, SYDE1, CNTFR, PNPLA6, NTAN1, RMI2, FSD1, BCL6B, PALM, UBB,
RPL4, SULT1A1, TIE1, PODN, VPS9D1, ARHGEF10L, IQSEC3, ATP1A2, DGKZ, FAM171A1, BRWD3, PRR36, EPHB4, SOD3, CTBP2, GJB2, ZNF326, TTPAL, MXRA8, LGI4, AURKAIP1, TSC2, DYNLL1, ADAM33, STK16,
ISCA1, SLC16A3, GLB1L, BRSK2, LINC02693, IRF7, PTK2B, MAP3K10, SSBP4, SLC12A7, SIK1, UBTD1, KCNN2, SEPHS1, FBLN1, LAMB1, GPC4, RPL35, G3BP2, VIM, PROKR2, MLC1, JUN, SPTBN4, IL12RB1,
NDUFB3, SIPA1L3, HLF, AIMP1, UTS2R, TBXAS1, SCARA3, FTCD, UBN1, LRTM2, MGLL, BOC, MYOM3, RPL12, PLPP2, BRSK1, ITPR2, ITM2C, PRRT4, CXCL3, SPON2, FEM1B, TRAPPC1, HSDL2, KCNH8,
JMJD1C, DCAF12L1, SRGAP2B, BORCS8-MEF2B, XYLB, SEC14L1, LRSAM1, RUNX1T1, IDUA, EFEMP2, AMN, ZNF124, C17orf58, MMP17, SPACA9, HEY1, IGFBPL1, SH3BGRL3, HMG20B, PCNT, MRI1, FAM174C, ROBO3, PRCD, KCNN1,
GGTLC1, DHRS3, FAM76B, MRPS26, NPAS1, OTUD5, SLC36A1, HTATSF1, CHRDL1, DPT, FOXP2, C21orf58, PMM1, RAD51D, KRT24, CYB561A3, WNK2, HS6ST1, HNRNPH1, TSPAN7, C7orf33, LATS1, ZNF276, DRC11, KIF1A,
ARHGEF1, TMEM216, ZNF518B, CPD, WFIKKN2, DAXX, ZNF69, SLC9A3, ZNF823, LY6D, ALDH5A1, FBLN7, GRK4, SPECC1, LIG4, SLC22A17, CABLES1, FAM110D, UPF3A, ARHGEF16, KLF11, SLCO2B1, PLPPR3, HSBP1, KDELR3,
KIRREL1, C6orf132, PTGDS, HDAC7, SGMS2, C1orf50, RAB11FIP5, EGFLAM, NGLY1, CAV2, PRRX2, MXD4, CFAP46, SYNGAP1, MED22, ZNF200, ARGFX, WDR90, FER, CDC42, BST1, SLC7A1, TNS1, SCNN1D, GRIK4,
SMPD2, GDF10, LOXHD1, FST, PPP1R1B, MAP7, MFAP2, ZNF746, PSMD8, AGAP1, WDR86, ZNF839, ABR, TSKS, ARTN, KDM2A, TVP23A, HSD17B7, PPARG, TMPRSS4, ISLR, TPSAB1, FNDC3A, MIS12, ZC3H4,
BMP2K, PNCK, RNASET2, KIF13B, GLYR1, PCDHAC1, HMCES, CEP83, TSPAN11, SLC1A7, SRSF9, HIPK2, SLC6A9, ARL15, EDAR, ARHGAP15, ADCK1, MAT1A, MVP, FRMD4A, AHCTF1, PARK7, ARHGEF10, TRIM34, ITPRIPL1,
SLC17A7, NUDT3, ACSL6, PPP1R2, TMC6, GPT2, IRF1, TNFAIP2, KDM2B, THBS3, OSR2, VILL, TRIP6, PSME4, ZWILCH, SSC5D, TRIO, SFRP2, KHSRP, SIVA1, ATP2C2, GDF7, PLEC, NKX6-3, DNM1,
SLC25A26, NBL1, CXCR4, FADS3, PRND, ZNF155, KLF13, SEPTIN9, RNF180, FAM81A, CYBC1, KCNAB2, ZNF660

Transcription factor: GLIS1 (GLIS family zinc finger 1)
